# TGFBR2 Kinase Domain Mutants in Cancer

Organism: Homo sapiens
Source: Harmonizome dataset Reactome Pathways 2014
Set type: pathway

Genes (70):
ARHGEF18, BAMBI, CBL, CCNC, CCNT1, CCNT2, CDK8, CDK9, CDKN2B, CGN, E2F4, E2F5, F11R, FKBP1A, FURIN, HDAC1, JUNB, MEN1, MTMR4, MYC, NCOR1, NCOR2, NEDD4L, NEDD8, PARD3,
PARD6A, PARP1, PMEPA1, PPM1A, PPP1CA, PPP1CB, PPP1CC, PPP1R15A, PRKCZ, RBL1, RHOA, RNF111, RPS27A, SERPINE1, SKI, SKIL, SMAD2, SMAD3, SMAD4, SMAD7, SMURF1, SMURF2, SP1, STRAP, STUB1,
TFDP1, TFDP2, TGFB1, TGFBR1, TGFBR2, TGIF1, TGIF2, TRIM33, UBA52, UBB, UBC, UBE2D1, UBE2D3, UBE2M, UCHL5, USP15, USP9X, WWTR1, XPO1, ZFYVE9

Link: http://www.reactome.org/PathwayBrowser/#/R-HSA-3645790
